Phenotype: decreased mitochondrial electron transport, NADH to ubiquinone
Species: Schizosaccharomyces pombe
Database: PomBase single-locus phenotype annotations
Description: A cellular process phenotype observed in the vegetative growth phase of the life cycle in which the occurrence of mitochondrial electron transport from NADH to ubiquinone is decreased.
Identifier: FYPO:0003394
Synonyms: decreased mitochondrial electron transport, NADH to ubiquinone, during vegetative growth; reduced mitochondrial electron transport, NADH to ubiquinone
Parent terms: is a cellular metabolism phenotype during vegetative growth

Genes whose perturbation gives this phenotype (1):
- var1 (mitochondrial ribosomal small subunit Var1): urfa-anaR-6 (partial_amino_acid_deletion, Not assayed or wild type, Enzyme assay data) PMID:2065367
